BRWD3
Homo sapiens, miEAA, NPInter mature

microRNAs (6):
- hsa-miR-320a-3p
- hsa-miR-320b
- hsa-miR-320c
- hsa-miR-320d
- hsa-miR-378a-5p
- hsa-miR-4429
